UDP-D-xylose:beta-D-glucoside alpha-1,3-D-xylosyltransferase activity
Canis lupus familiaris, Gene Ontology annotations

Catalyzes the reaction: UDP-alpha-D-xylose + [protein with EGF-like domain]-3-O-(beta-D-glucosyl)-L-serine = UDP + [protein with EGF-like domain]-3-O-(alpha-D-xylosyl-(1->3)-beta-D-glucosyl)-L-serine.

Identifier: GO:0140563
Parent terms: is a UDP-xylosyltransferase activity
Aspect: molecular function
Evidence codes: IEA electronic annotation

Genes annotated directly (2):
- GXYLT2 (glucoside xylosyltransferase 2): enables, IEA
- GXYLT1 (glucoside xylosyltransferase 1): enables, IEA
